postsynaptic density protein 95 clustering
Homo sapiens, Gene Ontology annotations

The clustering process in which postsynaptic density protein 95 (PSD-95) molecules are localized to distinct domains in the cell membrane. PSD-95 is mostly located in the post synaptic density of neurons, and is involved in anchoring synaptic proteins.

Identifier: GO:0097119
Synonyms: Dlg4 clustering; post-synaptic density protein 95 clustering; PSD-95 clustering
Parent terms: is a protein localization to membrane; part of postsynaptic membrane organization; part of postsynaptic density organization
Aspect: biological process
Evidence codes: IBA biological aspect of ancestor; IEA electronic annotation; ISS sequence or structural similarity

Genes annotated directly (6):
- NRXN2 (neurexin 2): involved in, ISS
- RELN (reelin): involved in, ISS (occurs in hippocampal neuron); IEA
- NLGN1 (neuroligin 1): involved in, ISS
- NLGN2 (neuroligin 2): involved in, ISS; IEA
- LRRC4 (leucine rich repeat containing 4): involved in, IBA
- NRXN1 (neurexin 1): involved in, ISS
